# positive regulation of extracellular matrix organization

Organism: Homo sapiens
Source: miEAA, miRPathDB GO Biological process mature

microRNAs (6):
hsa-miR-145-5p, hsa-miR-199a-5p, hsa-miR-29b-1-5p, hsa-miR-4467, hsa-miR-4693-5p, hsa-miR-590-5p
